Pathway: RNA Polymerase III Transcription Initiation
Species: Rattus norvegicus
Database: Reactome, Enrichment Map gene sets
Identifier: 10184087
Note: members projected from human orthologs

Genes (32):
- Gtf3c3 (general transcription factor IIIC subunit 3)
- Pou2f1 (POU class 2 homeobox 1)
- Polr3c (RNA polymerase III subunit C)
- Gtf3c2 (general transcription factor IIIC subunit 2)
- AC109542.1
- Snapc2 (small nuclear RNA activating complex, polypeptide 2)
- Polr3gl (RNA polymerase III subunit GL)
- Snapc3 (small nuclear RNA activating complex, polypeptide 3)
- Brf1 (BRF1 general transcription factor IIIB subunit)
- Polr3e (RNA polymerase III subunit E)
- Bdp1 (BDP1 general transcription factor IIIB subunit)
- Polr3k (RNA polymerase III subunit K)
- Gtf3c4 (general transcription factor IIIC subunit 4)
- Snapc1 (small nuclear RNA activating complex, polypeptide 1)
- Polr3a (RNA polymerase III subunit A)
- Gtf3c1 (general transcription factor IIIC subunit 1)
- Tbp (TATA box binding protein)
- Polr3b (RNA polymerase III subunit B)
- Brf2 (BRF2 general transcription factor 3B subunit)
- Snapc4 (small nuclear RNA activating complex, polypeptide 4)
- Gtf3a (general transcription factor III A)
- Polr3d (RNA polymerase III subunit D)
- Polr3g (RNA polymerase III subunit G)
- Crcp (CGRP receptor component)
- Polr3f (RNA polymerase III subunit F)
- Polr1c (RNA polymerase I and III subunit C)
- Polr2e (RNA polymerase II, I and III subunit E)
- Polr3h (RNA polymerase III subunit H)
- Gtf3c6 (general transcription factor 3C subunit 6)
- Polr2f (RNA polymerase II, I and III subunit F)
- Gtf3c5 (general transcription factor IIIC subunit 5)
- LOC120098305 (DNA-directed RNA polymerases I, II, and III subunit RPABC3-like)
